Organism: Homo sapiens
Source: Probes & Drugs

Targets (10):
- ACHE (acetylcholinesterase (Yt blood group)): biochemical pActivity 6.84
- ADORA1 (adenosine A1 receptor): biochemical pActivity 4.94
- ADORA3 (adenosine A3 receptor): cellular pActivity 4.37
- AR (androgen receptor): biochemical pActivity 4.24
- CYP3A4 (cytochrome P450 family 3 subfamily A member 4): biochemical pActivity 4.6
- FTL (ferritin light chain): biochemical pActivity 4.9
- MAPK1 (mitogen-activated protein kinase 1): biochemical pActivity 5.0
- MAPT (microtubule associated protein tau): biochemical pActivity 4.9
- NPC1 (NPC intracellular cholesterol transporter 1): biochemical pActivity 5.25
- RAB9A (RAB9A, member RAS oncogene family): biochemical pActivity 5.4

Compound: PD118905
